Organism: Drosophila melanogaster
Source: Alliance of Genome Resources curated wild-type expression

Genes expressed here (9):
- bbg (big bang): (embryonic stage 5, RNA in situ) PMID:16423565
- CG13101 (uncharacterized protein): (embryonic stage 6, transcript expression) PMID:28860209; (embryonic stage 6, RNA in situ) PMID:28860209
- pcs (parcas): (embryonic stage 5, RNA in situ); (embryonic stage 6, RNA in situ); 1 more
- CG32053 (uncharacterized protein): (embryonic stage 6, transcript expression) PMID:28860209; (embryonic stage 6, RNA in situ) PMID:28860209
- mri (mrityu): (embryonic stage 6, RNA in situ) PMID:17486548; (embryonic stage 5, RNA in situ) PMID:17486548
- ry (rosy): (embryonic stage 6, RNA in situ) PMID:2612903
- CG8036 (uncharacterized protein): (embryonic stage 6, RNA in situ); (embryonic stage 5, RNA in situ); 1 more
- tipE (temperature-induced paralytic E): (embryonic stage 5, RNA in situ); (embryonic stage 6, RNA in situ); 1 more
- halo (halo): (embryonic stage 5, RNA in situ); (embryonic stage 4, RNA in situ); 1 more

Further genes annotated to more specific terms (225):
Acf, Ance, apt, ATP6AP2, ATPsynF, bab2, babos, Bap60, bard, BI-1, Bin1, Blimp-1, bnb, boi, bora, bou, bowl, Bsg, Btk, Bub3, bun, byn, cad, CalpA, Cat,
cathD, CG10341, CG10903, CG11076, CG11583, CG11696, CG12128, CG1273, CG13185, CG1371, CG14427, CG1463, CG14722, CG14805, CG16953, CG2818, CG30349, CG31121, CG31871, CG32409, CG34155, CG42724, CG43394, CG45263, CG4679,
CG5033, CG5800, CG5888, CG6345, CG6695, CG6937, CG7215, CG7271, CG8066, CG8545, CG8654, CG8745, CG8960, CG9135, CG9346, CG9799, chk, clu, Coop, corto, Cpsf73, CrebA, ct, Cth, ctp,
Cul3, CycA, CycE, Cys, Cyt-c1, D, dachs, dbo, Dcp-1, Diap1, disco, Dlip3, Doc1, Doc2, Doc3, dpn, drm, e(y)3, E2f2, edl, Egfrap, egg, eIF2γ, eIF3g1, Elp3,
emc, en, exd, feo, fkh, flfl, fng, ftz, Gabat, GATAe, Gcn5, Gdi, Gfat2, Gli, Glys, Got1, hb, hh, Ibf2, Ip259, janA, jing, ken, kmr, Kr,
l(1)sc, La, Lac, lqfR, mas, mew, miple2, Mipp1, mir-8, Mkp3, mod(mdg4), mor, mRpL39, msk, mspo, mthl1, Myo31DF, mys, Nap1, nclb, ND-39, ND-PDSW, Ndae1, Nek2, nero,
Noa36, noc, Non3, Not1, Ns2, nst, oaf, otp, Pcyt1, Pdcd4, pdgy, Pepck2, Poc1, pod1, pont, Pop2, porin, Prx5, Ptp4E, Pvf3, pyd, RanGAP, rau, rdx, REG,
rib, rngo, RnpS1, row, RpL13A, rump, run, sala, salm, san, Sarm, Sce, SCOT, Septin2, SERCA, Serinc, Sf3b2, shg, Shrm, Sirup, skl, Slbp, SNCF, sob, SRPK,
Ssdp, step, Su(H), Syn1, TBPH, term, Tet, tex, TfIIFalpha, tll, Tom40, Traf4, Trm7-32, Tsf2, Ttd14, twr, U3-55K, vap, veil, wake, wg, wls, zf30C, zfh2, Zmynd8

Structure: posterior endoderm anlage
Region of cells of the early embryo that will invaginate from the posterior dorsal embryo during gastrulation to form the posterior part of the endoderm (Campos-Ortega and Hartenstein, 1997). It is a precursor to the posterior midgut (Campos-Ortega and Hartenstein, 1997).
Identifier: FBbt:00000447
Synonyms: posterior midgut anlage
Parent terms: is a endoderm anlage
Child terms with annotated genes: hindgut anlage (227)
